Organism: Homo sapiens
Source: Probes & Drugs

Targets (7):
- RXRA (retinoid X receptor alpha): agonist; biochemical pActivity 8.5; cellular pActivity 7.83
- RARB (retinoic acid receptor beta): cellular pActivity 5.0
- PPARG (peroxisome proliferator activated receptor gamma): biochemical pActivity 7.26
- RARG (retinoic acid receptor gamma): biochemical pActivity 5.0; cellular pActivity 5.0
- RXRB (retinoid X receptor beta): biochemical pActivity 8.12; cellular pActivity 7.12
- RXRG (retinoid X receptor gamma): biochemical pActivity 7.92; cellular pActivity 7.92
- RARA (retinoic acid receptor alpha): agonist; biochemical pActivity 5.56; cellular pActivity 5.81

Compound: LG-100268
